increased trichoepithelioma incidence
Mus musculus, Mouse Genome Informatics, Mammalian Phenotype annotations of single-gene genotypes

greater than the expected number of benign hair follicle tumors that lack mature hair follicles, derived from basal cells of the hair follicles enclosing small keratin cysts, occurring in a specific population in a given time period

Identifier: MP:0002732
Parent terms: is a increased skin tumor incidence

Genes whose perturbation gives this phenotype (2):
- Apc (APC, WNT signaling pathway regulator): Apc<M1Tno>/Apc<+> PMID:23551873
- Tnk1 (tyrosine kinase, non-receptor, 1): Tnk1<tm1Sksuf>/Tnk1<tm1Sksuf> PMID:18974114; Tnk1<tm1Sksuf>/Tnk1<+> PMID:18974114
